MP_DECREASED_ERYTHROCYTE_OSMOTIC_FRAGILITY
Mus musculus, MSigDB 2026.2.Mm, Mammalian Phenotype Ontology

decreased propensity of erythrocytes to hemolyze when exposed to increasingly hypotonic saline solutions; seen in chronic liver disease, iron deficiency anemia, thalassemia, hyponatremia, polycythemia vera, and sickle cell anemia after splenectomy

Exact source: MP:0031084

Members (11):
Aqp9, Atp4a, Exoc6, Fech, Gpi1, Lcat, Man2a1, Piezo1, Ppp1r15a, Prkab1, Slc11a2
